# Natural killer cell, Bone marrow, Melanoma

Organism: Mus musculus
Source: CellMarker 2.0
Tissue: Bone marrow
Condition: Melanoma

Marker genes (2):
- Klrb1 (killer cell lectin-like receptor subfamily B member 1): experiment (PMID 30721153)
- NK1-1: experiment (PMID 30721153)

Cell Ontology: CL:0000623
Papers: MicroRNA-155 coordinates the immunological landscape within murine melanoma and correlates with immunity in human cancers. JCI insight 2019 (PMID 30721153)
